Regulon: DEAR3 binding targets
Species: Arabidopsis thaliana
Database: Plant Cistrome DAP-seq (O'Malley et al. 2016)
Family: AP2EREBP
Product: DREB and EAR motif protein 3
GEO sample: GSM1925073
Assay: DAP-seq on PCR-amplified, unmethylated leaf genomic DNA
Peaks: 9610
Target rule: peak summit from 1,000 bp upstream to 200 bp downstream of the gene start

Genes with a peak near their start (3015):
3xHMG-box1, 4CL8, AACT1, AAE1, AARE, ABA2, ABCA8, ABCB1, ABCB9, ABCC7, ABCE2, ABCF1, ABCG12, ABCG19, ABCG21, ABCG32, ABCG34, ABCG41, ABCG5, ABCG7, ABCI15, ABCI16, ABCI18, ABCI19, ABCI20,
ABCI21, ABF1, ABI4, ABO5, ABR1, ACA4, ACA8, ACD1-LIKE, ACD32.1, ACHT3, ACO1, ACR1, ACR3, ACR7, ADA2A, ADK1, ADS2, ADT1, AFH1, AFH14, AFP2, AGC1.5, AGF1, AGG3, AGL14,
AGL15, AGL23, AGL28, AGL58, AGL65, AGL67, AGL71, AGL75, AGL98, AGO10, AGP17, AGP18, AGP23, AHG1, AHP5, AIG2L, AIRP1, AIRP2, AKRP, ALC, ALF4, ALG12, ALMT9, ALS3, AMK2,
AMR1, AN, AOC3, AOR, AP4.3A, APC1, APC3, APE1, APK2B, APL, APTX, ARAD2, ARCK1, ARF16, ARF1A1C, ARI8, ArRABA1h, ARSK1, ASA2, ASF1B, ASHR2, ASIL2, ASL9, ASN1, ASPGA1,
AT1G01210, AT1G01230, AT1G01350, AT1G01471, AT1G01810, AT1G01870, AT1G01930, AT1G01940, AT1G01990, AT1G02070, AT1G02270, AT1G02305, AT1G02380, AT1G03020, AT1G03022, AT1G03350, AT1G03520, AT1G03620, AT1G03730, AT1G04200, AT1G04360, AT1G04430, AT1G04560, AT1G04670, AT1G04684,
AT1G04770, AT1G04830, AT1G04910, AT1G04945, AT1G05120, AT1G05562, AT1G05730, AT1G05770, AT1G05780, AT1G05860, AT1G06148, AT1G06270, AT1G06330, AT1G06640, AT1G06650, AT1G06750, AT1G06840, AT1G06880, AT1G07728, AT1G07901, AT1G08005, AT1G08165, AT1G08270, AT1G08280, AT1G08530,
AT1G08710, AT1G08845, AT1G08870, AT1G08890, AT1G08950, AT1G09280, AT1G09575, AT1G09580, AT1G09730, AT1G09820, AT1G10090, AT1G10400, AT1G10657, AT1G10747, AT1G10865, AT1G11060, AT1G11125, AT1G11230, AT1G11380, AT1G11550, AT1G11560, AT1G11572, AT1G11630, AT1G11640, AT1G11785,
AT1G11820, AT1G11850, AT1G11930, AT1G12000, AT1G12440, AT1G12470, AT1G12500, AT1G12870, AT1G13370, AT1G13390, AT1G13460, AT1G13608, AT1G13780, AT1G13820, AT1G13930, AT1G14205, AT1G14225, AT1G14450, AT1G14590, AT1G14680, AT1G14930, AT1G15060, AT1G15590, AT1G15825, AT1G15830,
AT1G15860, AT1G15940, AT1G16022, AT1G16025, AT1G16520, AT1G16680, AT1G16690, AT1G16705, AT1G16840, AT1G16930, AT1G17350, AT1G17545, AT1G17615, AT1G17620, AT1G17630, AT1G17670, AT1G18265, AT1G18460, AT1G18486, AT1G18490, AT1G18680, AT1G18745, AT1G19110, AT1G19160, AT1G19310,
AT1G19400, AT1G19500, AT1G19530, AT1G19960, AT1G19970, AT1G19980, AT1G20070, AT1G20132, AT1G20270, AT1G20280, AT1G20420, AT1G20720, AT1G20823, AT1G20880, AT1G21010, AT1G21050, AT1G21060, AT1G21160, AT1G21480, AT1G21680, AT1G21790, AT1G21975, AT1G22065, AT1G22200, AT1G22410,
AT1G22720, AT1G22730, AT1G22830, AT1G22890, AT1G23074, AT1G23110, AT1G23160, AT1G23220, AT1G23300, AT1G23560, AT1G23600, AT1G23610, AT1G23750, AT1G23830, AT1G24130, AT1G24160, AT1G24320, AT1G24330, AT1G24420, AT1G24577, AT1G24600, AT1G25320, AT1G25360, AT1G25370, AT1G25400,
AT1G25682, AT1G26100, AT1G26290, AT1G26450, AT1G26490, AT1G26500, AT1G26590, AT1G26640, AT1G26650, AT1G26660, AT1G27120, AT1G27135, AT1G27150, AT1G27210, AT1G27610, AT1G27620, AT1G27880, AT1G27890, AT1G27990, AT1G28070, AT1G28650, AT1G28660, AT1G28680, AT1G28685, AT1G29030,
AT1G29041, AT1G29270, AT1G29290, AT1G29470, AT1G29530, AT1G29540, AT1G29720, AT1G29785, AT1G29790, AT1G30130, AT1G30260, AT1G30730, AT1G30800, AT1G30870, AT1G30920, AT1G31150, AT1G31240, AT1G31720, AT1G32172, AT1G32290, AT1G32928, AT1G33010, AT1G33170, AT1G33265, AT1G33600,
AT1G34220, AT1G34580, AT1G35375, AT1G35420, AT1G35500, AT1G35610, AT1G35625, AT1G36095, AT1G36150, AT1G36640, AT1G36675, AT1G37162, AT1G43665, AT1G44790, AT1G45010, AT1G45110, AT1G45160, AT1G45165, AT1G45207, AT1G45236, AT1G45688, AT1G47265, AT1G47390, AT1G47497, AT1G47820,
AT1G48160, AT1G48170, AT1G48590, AT1G48660, AT1G48690, AT1G48698, AT1G48750, AT1G49140, AT1G49150, AT1G49250, AT1G49750, AT1G50270, AT1G50450, AT1G50910, AT1G50920, AT1G50980, AT1G51090, AT1G51405, AT1G51410, AT1G51440, AT1G51720, AT1G52342, AT1G52680, AT1G52710, AT1G52720,
AT1G52860, AT1G53010, AT1G53039, AT1G53060, AT1G53400, AT1G53530, AT1G53542, AT1G54260, AT1G54420, AT1G54520, AT1G54670, AT1G54700, AT1G54890, AT1G55040, AT1G55090, AT1G55160, AT1G55220, AT1G55365, AT1G55630, AT1G55950, AT1G56080, AT1G56085, AT1G56415, AT1G56540, AT1G56660,
AT1G57630, AT1G58170, AT1G59690, AT1G59835, AT1G60080, AT1G60200, AT1G60230, AT1G60380, AT1G60840, AT1G60900, AT1G61400, AT1G61575, AT1G61620, AT1G61780, AT1G61890, AT1G62010, AT1G62050, AT1G62301, AT1G62330, AT1G62333, AT1G62422, AT1G62450, AT1G62490, AT1G62730, AT1G62790,
AT1G63230, AT1G63535, AT1G63540, AT1G63630, AT1G64100, AT1G64450, AT1G64490, AT1G64500, AT1G65020, AT1G65030, AT1G65070, AT1G65080, AT1G65230, AT1G65830, AT1G66235, AT1G66480, AT1G66540, AT1G66760, AT1G66870, AT1G67280, AT1G67328, AT1G67590, AT1G67820, AT1G67910, AT1G67920,
AT1G67930, AT1G67950, AT1G68270, AT1G68340, AT1G68350, AT1G68500, AT1G68568, AT1G68570, AT1G68700, AT1G68770, AT1G68820, AT1G68940, AT1G69080, AT1G69430, AT1G69900, AT1G70150, AT1G70650, AT1G70750, AT1G71180, AT1G71280, AT1G71290, AT1G71370, AT1G71410, AT1G71490, AT1G71500,
AT1G71530, AT1G71730, AT1G71740, AT1G71760, AT1G71828, AT1G71850, AT1G71865, AT1G71940, AT1G71950, AT1G72070, AT1G72080, AT1G72090, AT1G72110, AT1G72120, AT1G72170, AT1G72175, AT1G72240, AT1G72530, AT1G72720, AT1G72880, AT1G73020, AT1G73180, AT1G73390, AT1G73550, AT1G73560,
AT1G73602, AT1G73650, AT1G73750, AT1G74350, AT1G74370, AT1G74410, AT1G74470, AT1G74545, AT1G75090, AT1G75290, AT1G75670, AT1G75710, AT1G75760, AT1G75860, AT1G75870, AT1G76020, AT1G76050, AT1G76185, AT1G76380, AT1G76590, AT1G76620, AT1G76640, AT1G76728, AT1G76740, AT1G76800,
AT1G77010, AT1G77420, AT1G77620, AT1G77680, AT1G77780, AT1G77830, AT1G77840, AT1G77880, AT1G77992, AT1G78040, AT1G78060, AT1G78070, AT1G78280, AT1G78530, AT1G78560, AT1G78760, AT1G78780, AT1G78850, AT1G79030, AT1G79160, AT1G79170, AT1G79190, AT1G79540, AT1G79600, AT1G79660,
AT1G80060, AT1G80130, AT1G80500, AT1G80745, AT1G80750, AT1G80930, AT1G80940, AT2G01010, AT2G01020, AT2G01021, AT2G01023, AT2G01060, AT2G01070, AT2G01422, AT2G01480, AT2G01680, AT2G01720, AT2G01740, AT2G01790, AT2G01900, AT2G02730, AT2G02780, AT2G02835, AT2G03110, AT2G03230,
AT2G03310, AT2G03330, AT2G03360, AT2G03370, AT2G03380, AT2G03490, AT2G03565, AT2G03690, AT2G03931, AT2G04090, AT2G04100, AT2G04190, AT2G04280, AT2G04865, AT2G04900, AT2G05590, AT2G05752, AT2G05755, AT2G05812, AT2G05995, AT2G06845, AT2G07687, AT2G07750, AT2G08986, AT2G10602,
AT2G11462, AT2G11623, AT2G12290, AT2G12461, AT2G13440, AT2G13450, AT2G13640, AT2G13840, AT2G13960, AT2G14000, AT2G14045, AT2G14070, AT2G14095, AT2G14255, AT2G14660, AT2G15029, AT2G15345, AT2G15860, AT2G16019, AT2G16020, AT2G16586, AT2G16592, AT2G16595, AT2G16660, AT2G16750,
AT2G16800, AT2G16900, AT2G16955, AT2G16960, AT2G16990, AT2G17845, AT2G17930, AT2G17940, AT2G18190, AT2G18340, AT2G18720, AT2G18780, AT2G19240, AT2G19260, AT2G19310, AT2G19410, AT2G19460, AT2G19630, AT2G20465, AT2G20635, AT2G20780, AT2G20784, AT2G21030, AT2G21040, AT2G21130,
AT2G21237, AT2G21385, AT2G21420, AT2G21480, AT2G21690, AT2G21700, AT2G22420, AT2G22425, AT2G22795, AT2G22890, AT2G22900, AT2G22960, AT2G23118, AT2G23142, AT2G23348, AT2G23390, AT2G23755, AT2G24230, AT2G24300, AT2G24560, AT2G25130, AT2G25355, AT2G25460, AT2G25530, AT2G25697,
AT2G25760, AT2G25964, AT2G26050, AT2G26600, AT2G26690, AT2G27360, AT2G27430, AT2G27630, AT2G27790, AT2G28085, AT2G28090, AT2G28130, AT2G28430, AT2G28440, AT2G28600, AT2G28720, AT2G28780, AT2G29263, AT2G29520, AT2G29620, AT2G29654, AT2G30300, AT2G30680, AT2G30830, AT2G31005,
AT2G31010, AT2G31218, AT2G31220, AT2G31725, AT2G31930, AT2G31940, AT2G32040, AT2G32070, AT2G32170, AT2G32190, AT2G32220, AT2G32350, AT2G32415, AT2G32820, AT2G33000, AT2G33051, AT2G33260, AT2G33300, AT2G33410, AT2G33430, AT2G33550, AT2G33655, AT2G33690, AT2G33705, AT2G33780,
AT2G34210, AT2G34300, AT2G34357, AT2G34700, AT2G34810, AT2G34910, AT2G34930, AT2G34970, AT2G35120, AT2G35470, AT2G35480, AT2G35760, AT2G35920, AT2G36090, AT2G36130, AT2G36140, AT2G36145, AT2G36260, AT2G36320, AT2G36600, AT2G36695, AT2G36881, AT2G36895, AT2G36970, AT2G37020,
AT2G37195, AT2G37310, AT2G37320, AT2G37370, AT2G37580, AT2G37585, AT2G37980, AT2G38010, AT2G38330, AT2G38365, AT2G38430, AT2G38600, AT2G38690, AT2G38870, AT2G39020, AT2G39360, AT2G39600, AT2G39650, AT2G39710, AT2G40130, AT2G40200, AT2G40233, AT2G40270, AT2G40280, AT2G40400,
AT2G40560, AT2G40600, AT2G40760, AT2G40770, AT2G40780, AT2G41120, AT2G41130, AT2G41178, AT2G41231, AT2G41470, AT2G41600, AT2G41610, AT2G41640, AT2G41760, AT2G41810, AT2G42080, AT2G42170, AT2G42270, AT2G42290, AT2G42300, AT2G42310, AT2G42320, AT2G42425, AT2G42520, AT2G42550,
AT2G42560, AT2G43140, AT2G43160, AT2G43210, AT2G43235, AT2G43300, AT2G43440, AT2G43445, AT2G43460, AT2G43490, AT2G43500, AT2G43540, AT2G43550, AT2G43580, AT2G43620, AT2G43630, AT2G43760, AT2G43780, AT2G43930, AT2G44060, AT2G44210, AT2G44220, AT2G44260, AT2G44370, AT2G44630,
AT2G44640, AT2G45161, AT2G45434, AT2G45460, AT2G45530, AT2G45700, AT2G45710, AT2G45780, AT2G45930, AT2G46120, AT2G46190, AT2G46200, AT2G46290, AT2G46520, AT2G46535, AT2G46620, AT2G46900, AT2G46915, AT2G47380, AT2G47550, AT2G47610, AT2G47844, AT2G47850, AT2G47890, AT3G01060,
AT3G01160, AT3G01170, AT3G01210, AT3G01319, AT3G01325, AT3G01327, AT3G01430, AT3G01520, AT3G01572, AT3G01620, AT3G01630, AT3G01720, AT3G01730, AT3G01760, AT3G01810, AT3G01850, AT3G01860, AT3G01930, AT3G01950, AT3G02120, AT3G02250, AT3G02270, AT3G02420, AT3G02640, AT3G02645,
AT3G02700, AT3G02740, AT3G02750, AT3G02790, AT3G02900, AT3G03100, AT3G03270, AT3G03320, AT3G03500, AT3G03847, AT3G03852, AT3G03870, AT3G03890, AT3G03920, AT3G03990, AT3G04040, AT3G04270, AT3G04350, AT3G05130, AT3G05170, AT3G05540, AT3G05545, AT3G05570, AT3G05640, AT3G05685,
AT3G05725, AT3G05835, AT3G05980, AT3G05990, AT3G06035, AT3G06040, AT3G06145, AT3G06320, AT3G06470, AT3G06770, AT3G06778, AT3G07090, AT3G07115, AT3G07120, AT3G07200, AT3G07340, AT3G07470, AT3G07480, AT3G07750, AT3G07790, AT3G07830, AT3G07870, AT3G07910, AT3G08030, AT3G08636,
AT3G08640, AT3G08670, AT3G08810, AT3G08820, AT3G08890, AT3G09190, AT3G09310, AT3G09405, AT3G09410, AT3G09430, AT3G09440, AT3G09505, AT3G09585, AT3G09620, AT3G09750, AT3G09980, AT3G10060, AT3G10250, AT3G10350, AT3G10439, AT3G10440, AT3G10526, AT3G10680, AT3G10810, AT3G10930,
AT3G10986, AT3G11180, AT3G11280, AT3G11285, AT3G11325, AT3G11591, AT3G11890, AT3G12030, AT3G13140, AT3G13175, AT3G13335, AT3G13500, AT3G13594, AT3G13610, AT3G13760, AT3G13800, AT3G13840, AT3G13845, AT3G13880, AT3G13910, AT3G14200, AT3G14220, AT3G14820, AT3G14870, AT3G14880,
AT3G14890, AT3G15180, AT3G15240, AT3G15251, AT3G15395, AT3G15480, AT3G15520, AT3G15548, AT3G15590, AT3G15670, AT3G15710, AT3G15780, AT3G15830, AT3G15940, AT3G16530, AT3G16552, AT3G16680, AT3G17400, AT3G17640, AT3G17675, AT3G17720, AT3G17800, AT3G17920, AT3G18250, AT3G18282,
AT3G18310, AT3G18360, AT3G18362, AT3G18670, AT3G18680, AT3G18870, AT3G18880, AT3G18952, AT3G19274, AT3G19340, AT3G19370, AT3G19470, AT3G19500, AT3G19540, AT3G19560, AT3G19630, AT3G19920, AT3G19990, AT3G20390, AT3G20966, AT3G21215, AT3G21460, AT3G21570, AT3G21660, AT3G21710,
AT3G21755, AT3G21781, AT3G21790, AT3G21900, AT3G22180, AT3G22421, AT3G22600, AT3G22620, AT3G23090, AT3G23300, AT3G23660, AT3G23750, AT3G23940, AT3G24060, AT3G24068, AT3G24080, AT3G24180, AT3G24190, AT3G24490, AT3G24516, AT3G24517, AT3G24530, AT3G24780, AT3G24840, AT3G24850,
AT3G25060, AT3G25150, AT3G25210, AT3G25573, AT3G25580, AT3G25640, AT3G25727, AT3G25805, AT3G25990, AT3G26110, AT3G26115, AT3G26130, AT3G26610, AT3G26612, AT3G26930, AT3G26950, AT3G27025, AT3G27120, AT3G27130, AT3G27220, AT3G27230, AT3G27416, AT3G27420, AT3G27600, AT3G27680,
AT3G28216, AT3G28321, AT3G28330, AT3G28600, AT3G29240, AT3G29255, AT3G29300, AT3G29644, AT3G29797, AT3G30247, AT3G30460, AT3G30841, AT3G32160, AT3G32180, AT3G32200, AT3G41762, AT3G41768, AT3G41979, AT3G42148, AT3G42150, AT3G42660, AT3G43220, AT3G43280, AT3G43290, AT3G43583,
AT3G43840, AT3G44140, AT3G44280, AT3G44620, AT3G44704, AT3G44798, AT3G44840, AT3G44850, AT3G44950, AT3G45040, AT3G45050, AT3G45310, AT3G45470, AT3G45740, AT3G45820, AT3G45830, AT3G45880, AT3G45900, AT3G45965, AT3G46050, AT3G46300, AT3G46720, AT3G46730, AT3G46990, AT3G47341,
AT3G47800, AT3G47840, AT3G48120, AT3G48450, AT3G48460, AT3G48550, AT3G48600, AT3G48810, AT3G49060, AT3G49230, AT3G49310, AT3G49350, AT3G49725, AT3G49830, AT3G49880, AT3G49925, AT3G49970, AT3G49990, AT3G50140, AT3G50160, AT3G50337, AT3G50400, AT3G50560, AT3G50650, AT3G50651,
AT3G50682, AT3G50685, AT3G50790, AT3G50925, AT3G51220, AT3G51265, AT3G51270, AT3G51390, AT3G51500, AT3G51510, AT3G51940, AT3G52072, AT3G52285, AT3G52390, AT3G52470, AT3G52561, AT3G52680, AT3G53170, AT3G53294, AT3G53370, AT3G53400, AT3G53402, AT3G53600, AT3G53830, AT3G53970,
AT3G53990, AT3G54130, AT3G54190, AT3G54200, AT3G54510, AT3G54625, AT3G54630, AT3G54804, AT3G54910, AT3G55350, AT3G55680, AT3G55720, AT3G55840, AT3G55920, AT3G55930, AT3G55940, AT3G56120, AT3G56260, AT3G56270, AT3G56420, AT3G56470, AT3G56600, AT3G56670, AT3G56740, AT3G56790,
AT3G57340, AT3G57470, AT3G57480, AT3G57540, AT3G57570, AT3G57780, AT3G58210, AT3G59052, AT3G59300, AT3G60245, AT3G60270, AT3G60410, AT3G60647, AT3G60650, AT3G60730, AT3G60760, AT3G60805, AT3G60810, AT3G60897, AT3G60980, AT3G61010, AT3G61080, AT3G61200, AT3G61389, AT3G61390,
AT3G61420, AT3G61540, AT3G61560, AT3G61720, AT3G61750, AT3G61755, AT3G61826, AT3G62528, AT3G62530, AT3G62810, AT4G00005, AT4G00040, AT4G00160, AT4G00165, AT4G00467, AT4G00525, AT4G00870, AT4G00872, AT4G01000, AT4G01270, AT4G01400, AT4G01410, AT4G01700, AT4G01703, AT4G02370,
AT4G02420, AT4G02650, AT4G02655, AT4G02820, AT4G03460, AT4G03480, AT4G03610, AT4G04221, AT4G04223, AT4G04680, AT4G04760, AT4G04990, AT4G05095, AT4G06534, AT4G06744, AT4G07380, AT4G07950, AT4G07965, AT4G08170, AT4G08330, AT4G08555, AT4G08760, AT4G08867, AT4G09560, AT4G09580,
AT4G09587, AT4G09640, AT4G09647, AT4G09649, AT4G10030, AT4G10130, AT4G10140, AT4G10270, AT4G10390, AT4G10740, AT4G10820, AT4G11040, AT4G11190, AT4G11230, AT4G11270, AT4G11340, AT4G11440, AT4G11745, AT4G11845, AT4G11870, AT4G11876, AT4G11911, AT4G12005, AT4G12090, AT4G12240,
AT4G12290, AT4G12382, AT4G12600, AT4G12650, AT4G12820, AT4G12825, AT4G12890, AT4G13110, AT4G13130, AT4G13170, AT4G13270, AT4G13440, AT4G13580, AT4G13590, AT4G13615, AT4G13630, AT4G13720, AT4G13840, AT4G13860, AT4G13990, AT4G14090, AT4G14096, AT4G14120, AT4G14290, AT4G14300,
AT4G14320, AT4G14330, AT4G14360, AT4G14530, AT4G14730, AT4G14840, AT4G15120, AT4G15460, AT4G15820, AT4G15830, AT4G15840, AT4G15970, AT4G16000, AT4G16008, AT4G16140, AT4G16490, AT4G16855, AT4G16940, AT4G16970, AT4G16980, AT4G17100, AT4G17180, AT4G17260, AT4G17350, AT4G17420,
AT4G17430, AT4G17453, AT4G17718, AT4G17760, AT4G18030, AT4G18280, AT4G18520, AT4G18530, AT4G18680, AT4G18970, AT4G19140, AT4G19180, AT4G19190, AT4G19240, AT4G19410, AT4G19830, AT4G19890, AT4G20030, AT4G20190, AT4G20210, AT4G20220, AT4G20290, AT4G20830, AT4G20840, AT4G21140,
AT4G21580, AT4G21740, AT4G21890, AT4G21926, AT4G21950, AT4G22120, AT4G22165, AT4G22290, AT4G22350, AT4G22360, AT4G22380, AT4G22460, AT4G22490, AT4G22580, AT4G22740, AT4G22758, AT4G23030, AT4G23080, AT4G23420, AT4G23520, AT4G23540, AT4G23730, AT4G23760, AT4G23780, AT4G23820,
AT4G23840, AT4G24170, AT4G24204, AT4G24231, AT4G24370, AT4G24380, AT4G24440, AT4G24790, AT4G24820, AT4G24830, AT4G25660, AT4G25707, AT4G26040, AT4G26095, AT4G26550, AT4G26675, AT4G26680, AT4G27020, AT4G27720, AT4G27740, AT4G27840, AT4G28140, AT4G28260, AT4G28405, AT4G28410,
AT4G28550, AT4G28703, AT4G28990, AT4G29000, AT4G29070, AT4G29090, AT4G29360, AT4G29390, AT4G29400, AT4G29440, AT4G29560, AT4G29570, AT4G29620, AT4G29630, AT4G29640, AT4G29735, AT4G30040, AT4G30097, AT4G30100, AT4G30240, AT4G30570, AT4G30650, AT4G30780, AT4G31010, AT4G31030,
AT4G31130, AT4G31430, AT4G31441, AT4G31460, AT4G31470, AT4G31480, AT4G31620, AT4G31760, AT4G31830, AT4G31875, AT4G32272, AT4G32340, AT4G32390, AT4G32700, AT4G32924, AT4G32930, AT4G33060, AT4G33280, AT4G33370, AT4G33380, AT4G33467, AT4G33930, AT4G33945, AT4G33960, AT4G34090,
AT4G34220, AT4G34272, AT4G34300, AT4G34310, AT4G34412, AT4G34415, AT4G34480, AT4G34540, AT4G34975, AT4G35025, AT4G35030, AT4G35720, AT4G35725, AT4G35730, AT4G35820, AT4G35910, AT4G36010, AT4G36052, AT4G36090, AT4G36105, AT4G36210, AT4G36268, AT4G36440, AT4G36510, AT4G36550,
AT4G36580, AT4G36840, AT4G36945, AT4G36960, AT4G37190, AT4G37280, AT4G37700, AT4G37810, AT4G37830, AT4G37895, AT4G38030, AT4G38140, AT4G38150, AT4G38260, AT4G38350, AT4G38401, AT4G38405, AT4G38410, AT4G38480, AT4G38560, AT4G38760, AT4G38810, AT4G38940, AT4G39040, AT4G39170,
AT4G39345, AT4G39360, AT4G39404, AT4G39580, AT4G39690, AT4G39795, AT4G39810, AT4G39838, AT4G39952, AT5G01070, AT5G01150, AT5G01170, AT5G01230, AT5G01280, AT5G01290, AT5G01595, AT5G01670, AT5G01740, AT5G01780, AT5G01790, AT5G01800, AT5G01881, AT5G01970, AT5G02021, AT5G02280,
AT5G02385, AT5G02450, AT5G02570, AT5G02615, AT5G02650, AT5G02870, AT5G03030, AT5G03100, AT5G03660, AT5G03810, AT5G03837, AT5G03900, AT5G03990, AT5G04160, AT5G04170, AT5G05100, AT5G05120, AT5G05130, AT5G05180, AT5G05190, AT5G05220, AT5G05280, AT5G05282, AT5G05300, AT5G05310,
AT5G05330, AT5G05550, AT5G05570, AT5G05790, AT5G06440, AT5G06570, AT5G06700, AT5G06750, AT5G06755, AT5G06810, AT5G06865, AT5G06930, AT5G07310, AT5G07340, AT5G07760, AT5G08090, AT5G08200, AT5G08270, AT5G08360, AT5G08390, AT5G08760, AT5G08770, AT5G08780, AT5G09540, AT5G09960,
AT5G09976, AT5G10110, AT5G10120, AT5G10130, AT5G10340, AT5G10700, AT5G10710, AT5G10730, AT5G11000, AT5G11230, AT5G11240, AT5G11325, AT5G11425, AT5G11610, AT5G11620, AT5G11650, AT5G11720, AT5G11770, AT5G11810, AT5G11850, AT5G11900, AT5G12000, AT5G12100, AT5G13030, AT5G13200,
AT5G13260, AT5G13830, AT5G14011, AT5G14050, AT5G14105, AT5G14210, AT5G14240, AT5G14360, AT5G14370, AT5G14440, AT5G14450, AT5G14540, AT5G14790, AT5G14890, AT5G15060, AT5G15070, AT5G15300, AT5G15500, AT5G15510, AT5G15520, AT5G15581, AT5G15750, AT5G16010, AT5G16200, AT5G16210,
AT5G16990, AT5G17070, AT5G17262, AT5G17380, AT5G17390, AT5G17460, AT5G17540, AT5G17570, AT5G17830, AT5G17980, AT5G18260, AT5G18310, AT5G18590, AT5G18850, AT5G19110, AT5G19300, AT5G19440, AT5G19480, AT5G19875, AT5G19940, AT5G19950, AT5G19960, AT5G19970, AT5G20110, AT5G20160,
AT5G20225, AT5G20580, AT5G20740, AT5G21020, AT5G21080, AT5G21090, AT5G22090, AT5G22180, AT5G22320, AT5G22490, AT5G22780, AT5G22820, AT5G22875, AT5G23027, AT5G23110, AT5G23330, AT5G23360, AT5G23430, AT5G23470, AT5G23520, AT5G23850, AT5G23920, AT5G23950, AT5G24340, AT5G24570,
AT5G24580, AT5G24640, AT5G24760, AT5G25070, AT5G25080, AT5G25400, AT5G25470, AT5G25530, AT5G25585, AT5G25960, AT5G26830, AT5G26890, AT5G27510, AT5G27870, AT5G27980, AT5G28040, AT5G28442, AT5G28500, AT5G28720, AT5G32450, AT5G34829, AT5G35810, AT5G35830, AT5G35870, AT5G35930,
AT5G35960, AT5G36900, AT5G37130, AT5G37170, AT5G37440, AT5G37470, AT5G37480, AT5G37540, AT5G37550, AT5G37750, AT5G37840, AT5G38155, AT5G38240, AT5G38314, AT5G38650, AT5G38720, AT5G38730, AT5G38820, AT5G39090, AT5G39365, AT5G39370, AT5G39410, AT5G39493, AT5G39580, AT5G39581,
AT5G39630, AT5G39640, AT5G39940, AT5G40310, AT5G40540, AT5G40600, AT5G40620, AT5G40830, AT5G40980, AT5G41030, AT5G41180, AT5G41350, AT5G41450, AT5G41590, AT5G41850, AT5G41908, AT5G41950, AT5G42070, AT5G42120, AT5G42210, AT5G42320, AT5G42570, AT5G42635, AT5G42850, AT5G42895,
AT5G43020, AT5G43410, AT5G43420, AT5G43950, AT5G44230, AT5G44530, AT5G44585, AT5G44820, AT5G45280, AT5G45690, AT5G45910, AT5G45920, AT5G46080, AT5G46170, AT5G46600, AT5G46874, AT5G47090, AT5G47290, AT5G47300, AT5G47330, AT5G47340, AT5G47380, AT5G47440, AT5G47480, AT5G47550,
AT5G48020, AT5G48655, AT5G48760, AT5G48790, AT5G49110, AT5G49138, AT5G49280, AT5G49370, AT5G49525, AT5G49555, AT5G49800, AT5G49920, AT5G50020, AT5G50423, AT5G50500, AT5G50740, AT5G51260, AT5G51840, AT5G51900, AT5G52130, AT5G52550, AT5G52552, AT5G52970, AT5G52980, AT5G53260,
AT5G53710, AT5G53720, AT5G54067, AT5G54100, AT5G54145, AT5G54165, AT5G54170, AT5G54210, AT5G54300, AT5G54720, AT5G54830, AT5G54970, AT5G55060, AT5G55360, AT5G55505, AT5G55508, AT5G55840, AT5G55855, AT5G56040, AT5G56140, AT5G56730, AT5G56880, AT5G57100, AT5G57300, AT5G57310,
AT5G57510, AT5G58000, AT5G58005, AT5G58020, AT5G58100, AT5G58450, AT5G58530, AT5G58800, AT5G59130, AT5G59385, AT5G59660, AT5G59732, AT5G59840, AT5G60460, AT5G60680, AT5G60990, AT5G61140, AT5G61290, AT5G61400, AT5G61412, AT5G61620, AT5G61670, AT5G61710, AT5G62060, AT5G62130,
AT5G62290, AT5G62510, AT5G62580, AT5G62620, AT5G62660, AT5G63100, AT5G63350, AT5G63370, AT5G63410, AT5G63690, AT5G63820, AT5G63830, AT5G63900, AT5G64250, AT5G64320, AT5G64420, AT5G64480, AT5G64572, AT5G64710, AT5G65100, AT5G65300, AT5G65440, AT5G65615, AT5G65620, AT5G65650,
AT5G65860, AT5G65880, AT5G66053, AT5G66060, AT5G66310, AT5G66420, AT5G66470, AT5G66755, AT5G66810, AT5G66840, AT5G67010, AT5G67020, AT5G67411, AT5G67455, ATA20, ATAF1, ATB BETA, ATB' GAMMA, ATCHR12, ATCHX8, ATG8E, ATGRIP, ATGSTF13, ATI2, AtIPCS3,
AtkdsA1, ATL43, ATMAP4K ALPHA1, ATP-PRT2, ATPD, ATPMEPCRC, ATPUP13, ATRER1C1, ATS, ATS1, ATS9, ATSK12, ATSMC2, ATTPPA, ATX1, ATXR6, ATZW10, AUF1, AUF2, AXS2, B73, BAG6, BAM1, BAM6, BAP2,
BARD1, BAS, BBX21, BBX32, BCA5, BCAT4, BGAL3, BGLU10, BGLU3, BGLU4, BGLU42, BGLU47, BGLU7, BGLU8, BGLU9, bHLH093, BHLH100, bHLH39, BHLH92, BIO1, BIOF, BLH4, BNS, BON2, BOR5,
BPM1, BPM4, BRCC36A, BRIZ1, BSK10, BSK11, BSK3, BSK7, BSK9, BT3, BTI3, BUBR1, BZIP25, bZIP5, bZIP70, BZO1, BZO2H1, BZO2H3, CAK4, CAM4, CAT4, CAT5, CAX11, CAX2, CBSX4,
CCD1, CCD7, CcdA, CCoAOMT1, CCP2, CCR1, cdc2cAt, CDC48C, CDI, CDKB1;2, CDPK1, CDT1, CEL5, CER1, CER9, CESA1, CESA2, CESA5, CEV1, ChiC, ChlAKR, CHR1, CIB1, CINV1, CIP7,
CIPK13, CIPK18, CK1, CKB1, ckl4, CKS, CLC-D, CLE14, CLE16, CLE41, CLE43, CLPC1, CLPP6, CLUB, CMPG1, CMPG2, CNGC10, CNGC15, CNGC16, CNGC8, CNI1, COB, COL4, COP13, COP9,
COPT3, COR15A, COR413IM1, COR47, COX17, CPB, CPK15, CPK16, CPK4, CPL3, Cpn60alpha2, CPNIFS, CPR1, CPSF30, cPT4, CRF3, CRF4, CRF8, CRK31, CRK32, CRK42, CRR21, CRSH, CRT1b, CSD2,
CSI1, CSN5B, CSTF77, cwINV4, CXE12, CXIP1, CYCB1;5, CYCB2;4, CYCD5;1, cycp3;1, CYCP4;1, CYP705A8, CYP706A1, CYP706A6, CYP709B2, CYP716A2, CYP718, CYP71A19, CYP71B10, CYP71B22, CYP71B31, CYP72A7, CYP77B1, CYP79C1, CYP81F2,
CYP86A8, CYP93D1, CYP96A5, CYTC6A, DBR1, DDB1A, DDB2, DEAR2, DEAR3, DEG12, DEG14, DEG3, DEP, DGAT3, DGK7, DGL, DGR2, DHAR1, DHS1, DI21, DIC3, DIM1A, DPA4, DPBF2, DPMS2,
DRB4, DRT112, DSPTP1, E12A11, EBS3, EC1.4, ECP63, ECR1, ECS1, ECT6, EDA3, EDA30, EHB1, eIFiso4G1, ELC, ELF4-L1, ELF4-L2, ELF6, ELO3, emb1129, emb1644, EMB1674, EMB1687, emb1692, EMB175,
EMB1895, EMB2219, EMB2261, emb2411, emb2444, EMB2730, emb2742, EMB2770, EMB2771, EMB3135, EMB3143, EML3, ENODL1, ENODL14, ENODL16, ENODL17, ENODL18, ENODL19, ENODL9, ERD10, ERD14, ERD3, ERD7, ERF11, ERF110,
ERF38, ERF53, ERF9, ERL1, ERL2, ESE2, ETC1, ETFBETA, ETP1, EULS3, EXL4, EXL7, EXLA1, EXLA2, EXLA3, EXO70D1, EXPA12, EXPA14, EXPA16, EXPA21, EXPB1, EXPB3, EYE, FAD6, FADA,
FAF2, FAH1, FAH2, FAP3, FAR8, FAS2, FBP7, FBS1, FBS3, FBW2, FC2, FDM3, Fes1C, FH8, FHIT, FIP2, FKBP12, FLA13, FLA15, FLA17, FLA18, FOLT1, FP6, FRI, FRS2,
FRS4, FRS9, FT, FT1, FTRA1, FTSH11, FU, FUC95A, FUT8, FZL, FZR3, G6PD5, GA1, GalAK, GALS1, GAMMA CA1, GAMMA CA2, GAMMA-H2AX, GAMMA-TIP, GAPB, GAPC1, GATA11, GATA12, GATA3, GATA6,
GATA7, GATL2, GATL3, GATL5, GAUT1, GAUT10, GAUT15, GAUT3, GAUT9, GB2, GBF3, GC1, GC4, GCL1, GDI, GDI1, GDU4, GDU6, GG1, GH3.1, GH3.3, GH9A1, GH9B12, GH9B18, GH9B5,
GH9B7, GH9B8, GIK, GILP, GIP1, GLC, GLCAK, GlcNAc1pUT1, GLDH, GLIP6, GLP10, GLR2.2, GLR2.3, GLX1, GLX2-1, GLY3, GolS1, GolS3, GOS12, GPP1, GRF10, GRF8, GRX480, GSA1, GSA2,
GSL1, GSTT2, GSTU10, GSTU23, GSTU4, GSTU5, GSTU6, GT18, GTB1, GTE7, GulLO1, GUS2, HAC5, HAL3A, HAP6, HB-12, HB-3, HB16, HBT, HCF107, HCF152, HD1, HDA9, HDG12, HDG3,
HDH, HFR1, HGPT, HIRA, HIT3, HK3, HKL3, HL, HMT3, HOL2, Hop2, HPL1, HPR3, HSF1, HSFA3, HSFA7A, HSFA9, HSFB2A, HSL1, HTA12, HTB2, HVA22C, HVA22D, HVA22E, HVA22K,
HXK2, HYH, IAA19, IAA5, IAA6, ICK1, IDD5, IGPD, IMPA-2, IMPA-7, IMPA-8, INH3, IP5PII, IQD16, iqd2, IQD20, IQD25, IQD3, IRE, IRX15-L, J3, KCO3, KCS4, KEA1, KEA2,
KEA4, KEU, KIN1, KIN2, KIWI, KNAT3, KOM, KRP2, KT1, LAC16, LACS1, LAF1, LAG13, LAZ1, LBD11, LBD22, LBD9, LCAT3, LCR31, LCR58, LCR72, LEA, LEA14, LEA18, LEA4-5,
LEA7, Lhca6, LHCB2.3, LHCB6, LIP1, LIP2, LKP2, LOG9, LOI1, LOX5, LPP2, LPP3, LRL3, LRR XI-23, LRS1, LSH2, LSH4, LSM8, LSU1, LSU3, LSU4, LTI30, LTI78, LTO1, LTP2,
LUP1, LYK4, MAC5C, MAF1, MAGO, MAMI, MAML-4, MAN7, MAP2A, MAPKKK14, MAPR4, MAT3, MCCA, MCM4, MCM9, MCT2, MEB1, MED22B, MED9, MEE23, MEE25, MEE4, MEE44, MEE50, MEF20,
MEF21, MEF9, MEI1, MEK1, MES3, MES4, MES6, MGD1, MGP4, MGT4, MHX, MIND, MIR156g, MIR156h, MIR157c, MIR166d, MIR166e, MIR168b, MIR172b, MIR394a, MIR396b, MIR416, MIR420, MIR777, MIR824,
MIR860, MIR866, MIS12, MKK5, MKK7, MLO3, MLO5, MLP168, MOD1, MORF1, MORF3, MORF6, MOS4, MOT2, MPK19, MPK20, MPK4, MPK6, MRLK, MRPL11, MSH6, MSL3, MSR1, MSR2, MTHFR1,
MTHFR2, MTM1, MTO1, MTO3, MUB5, MUR1, MUR3, MYB102, MYB112, MYB12, MYB120, MYB25, MYB5, MYB56, MYB65, MYB76, MYB85, MYB97, MYC3, NAC023, NAC027, NAC058, NAC069, NAC075, NAC086,
NAC097, NAGK, NAGS1, NAP57, NAP7, NAR1, NATA1, NDF5, NDL3, NEK1, NEK3, NET4A, NF-YA10, NF-YB3, NF-YC1, NF-YC7, NFU1, NFU4, NG1, NHL1, NIMIN-2, NIR1, NKS1, NOA1, NodGS,
NOXY2, NOXY38, NP1, NP3, NPC5, NPX1, NRAMP2, NRPB3, NRPE3B, NRS/ER, NRT1.7, NTMC2T5.1, NTMC2T5.2, NTRA, NTT, NUDT6, NUDX1, NUDX19, OEP16-1, OEP7, OFP12, OGG1, OLEO4, OMR1, OPR1,
OPR2, OPR3, OPS, OPT4, ORP1C, OTLD1, OVA5, OVA9, OXA1, OZS1, P58IPK, PA200, PAB6, PAB7, PAD3, PAO3, PAO5, PAP1, PAP14, PAP21, PAP25, PAP8, PAPS3, PAR1, PAT2,
PBC1, PBC2, PDC3, PDCB1, PDE331, PDE338, PDF1.5, PDIL1-5, PDIL5-1, PDIL5-4, PDV1, PELPK2, PEPKR2, PERK10, PERK14, PERK4, PEX11E, PFK2, PFK5, PGIP1, PGL2, PGL34, PGPS2, PGR5, PH1,
PHB3, PHOS32, Phox1, PHS1, PHT1;7, PHT3;1, PHT4;3, PHYB, PI4K GAMMA 1, PIA1, PIF3, PIL6, PIP1;4, PIP1A, PIRL8, PIS2, PLA-I{beta]2, PLA2-ALPHA, PLC1, PLDEPSILON, PLIM2b, PLP3a, PLP3b, PLS, PMAT1,
PMAT2, PME3, PME38, PME44, PMEPCRF, PMT6, PMZ, PnsB1, PnsL2, POLA3, POM1, POP1, PORB, PP2-A1, PP2-B15, PP2-B6, PP2CG1, PPa4, PPC4, PPT1, PQL3, PRA1.B1, PRA1.B2, PRA1.B4, PRA1.E,
PRA1.G1, PRA7, PRA8, PREP2, PRF5, PRHA, PRK2A, PRMT11, ProT3, PRP1, PRP2, PRP39, PRP40C, PRR5, PRS3, PRX52, PSAG, PSB29, PSK1, PTAC13, PTAC18, PTAC3, PTAC5, PTP1, PTR1,
PUB18, PUB19, PUB22, PUB26, PUB43, PUB45, PUP14, PUT5, PUX3, PWD, PWP2, PYD1, PYD4, PYL13, PYL5, PYL7, PYR4, QUA1, QUA3, QWRF9, RAB18, RABA1b, RABA1f, RABA2c, RABA3,
RABG3c, RABH1a, RACK1C_AT, RAD23A, RAD23B, RAD9, RALFL18, RALFL21, RALFL24, RALFL33, RANGAP1, RAP2.1, RAP2.10, RAP2.6, RAP2.9, RAS1, RAV1, RBL3, RCAR1, RCD1, RECQ4A, RECQL2, RFI2, RGF6, RHA1,
RHA3A, RHA3B, RHD1, RHD3, RHM1, RHS12, RIBA2, RID3, RKL1, RKP, RLK, RLK902, RLP32, RMF, ROC3, ROC4, ROC5, ROF1, ROL5, ROPGEF11, RPA70C, RPE, RPL18, RPL5B, RR10,
RSH4, RSW3, RSZ22, RTFL4, RWA2, SAMBA, SAUR26, SAUR27, SAUR28, SBP3, SCAMP2, SCAR2, SCL21, SCL28, SCL8, SCO3, SCP2, scpl50, SD3, SDE5, SDG20, SDG38, SDH1-1, SDH4, SDH7,
SDH8, SDR5, SEC15A, SEH1H, SEN2, SEP2, SERAT1;1, SFH3, SGT1B, SHH2, SHN2, SHV2, SHY2, SIEL, SIR, SIRB, SIS, SK13, SK20, SK21, SK5, SK6, SKP1, sks13, sks15,
sks3, sks4, sks5, SKS6, SLAH1, SLD1, SLK1, SLT1, SLY1, SNF7.2, SNRK2.1, SNRK2.3, SNRK2.5, SOB3, SOL1, SOS2, SOS5, SPA2, SPDS3, SPHK2, SPL1, SPL12, SPPL4, SPPL5, SPS2F,
SQE6, SQP1, SRF8, SRO3, SRO5, SS1, SSR16, ST2A, STIPL1, STOMAGEN, STP6, STR16, STY1, SULTR1;2, SULTR1;3, SUMO2, SUN2, SUS2, SUT2, SUVR4, SVL4, SVR1, SWEET9, SWI3C, SWP,
SYP123, SYP21, SYP32, SYP61, TAF11b, TAF12, TAF13, TAP38, TAR1, TBL16, TBL2, TBL23, TBL24, TBL25, TBL41, TBL42, TBL43, TCP17, TCP9, TET12, TET2, TET3, TEX1, THH1, THIC,
Tic20-I, Tic20-II, TIM13, TIM17-1, TIM9, TLP-3, TLP1, TLP2, TLP5, TMM, TMT3, TOC1, TOC159, TOC64-V, TOM22-I, TOM3, TOP3A, TOPP7, TOR, TPI, TPPC, TPPI, TPR16, TPR2, TPR3,
TPR7, TRM10, TRM25, TRM31, TROL, TRP1, TRS120, TRXF1, TRZ1, TSD2, TUA6, TUB6, U2.2, U2AF35B, U6-26, UBL5, UBP13, UBP14, UBP2, UBP20, UBP25, UBP6, UBP7, UCC3, UCH1,
UCP3, UDG4, UGD2, UGT74F2, UGT78D3, UGT85A4, UGT85A5, UMAMIT16-psi, UMAMIT2, UNE2, UNE9, UPL2, URO, USP, UVI4, VAB1, VDAC4, VDAC5, VFB1, VHA-A3, VLN3, VPS20.2, VPS35C, VPS46.1, VPS46.2,
VSR5, VTE5, WAG1, WAVH2, WCRKC1, WES1, WIH1, WIP3, WNK4, WOX13, WOX7, WPP1, WRKY10, WRKY25, WRKY26, WRKY47, WRKY59, WRKY75, WRKY8, WVD2, XIB, XLG2, XPB2, XRCC2, XT2,
XTH18, XTH6, XTH8, XXT4, XXT5, YAO, YUC3, YUC7, YUC8, YY1, ZFN2, ZFP2, ZFP8, ZPR1, ZWI
